Organism: Homo sapiens
Source: Harmonizome dataset GO Biological Process Annotations 2025
Set type: biological process
Association: gene-biological process associations from curated gene annotations
Measurement: association by literature curation

Genes (19):
ABL1, COL16A1, FERMT2, KDR, LIMS1, MAP4K4, MYOC, NRP1, PPM1F, PTPRJ, RNASE1, ROCK1, S100A10, SFRP1, SLC48A1, TEK, THY1, TSC1, VEGFA

Gene set: positive regulation of focal adhesion assembly
Any process that activates or increases the frequency, rate or extent of focal adhesion assembly, the establishment and maturation of focal adhesions. (Gene Ontology, GO_0051894)
Link: http://amigo.geneontology.org/amigo/term/GO:0051894
